nitrate reductase activity
Canis lupus familiaris, Gene Ontology annotations

Catalysis of the reaction: nitrite + acceptor = nitrate + reduced acceptor.

Identifier: GO:0008940
Parent terms: is a oxidoreductase activity, acting on other nitrogenous compounds as donors
Aspect: molecular function
Evidence codes: IEA electronic annotation

Genes annotated directly (1):
- MTARC1 (mitochondrial amidoxime reducing component 1): enables, IEA
